GO term: organ growth
Species: Homo sapiens
Database: Gene Ontology annotations
Description: The increase in size or mass of an organ. Organs are commonly observed as visibly distinct structures, but may also exist as loosely associated clusters of cells that function together as to perform a specific function.
Identifier: GO:0035265
Parent terms: is a multicellular organismal process; is a developmental growth
Child terms with annotated genes: heart growth (22); lung growth (3); prostate gland growth (3); bone growth (18)
Aspect: biological process
Evidence codes: IDA direct assay; IEA electronic annotation; ISS sequence or structural similarity

Genes annotated directly (6):
- CLDN18 (claudin 18): involved in, ISS; IEA
- DLL1 (delta like canonical Notch ligand 1): involved in, ISS; IEA
- FGFR2 (fibroblast growth factor receptor 2): involved in, ISS
- IER3IP1 (immediate early response 3 interacting protein 1): involved in, IDA PMID:33122427
- NLGN4X (neuroligin 4 X-linked): involved in, ISS PMID:18227507
- YAP1 (Yes1 associated transcriptional regulator): involved in, ISS; IEA

Further genes annotated to more specific terms (43):
ABL1, ADPRHL1, ATF2, BMP10, CER1, CTDSPL2, DDR2, DIPK2A, EVC, FBLN5, FES, FGF10, FGF7, FGFR3, GATA4, KRAS, LEP, LEPR, MEIS1, MESP1, MIR17HG, MIR195, MIR199A1, MIR23A, MIR24-1,
NDRG4, NOTCH1, NPPA, NPPC, NPR2, OSTN, PDLIM5, PRKG1, PSAP, RARG, S1PR1, SKI, SORBS2, SOX9, STC1, TGFB2, TGFBR3, TSKU
